# LINC01579

Organism: Homo sapiens
Source: Enrichr library lncHUB lncRNA Co-Expression
Set type: genes whose expression correlates most with the named gene across public RNA-seq samples
Resource: https://amp.pharm.mssm.edu/lnchub/

Genes (100):
PCDHGA9, B3GALT1, METRN, PCDHGA11, PSRC1, PCDHGA3, PCDHGA2, IGSF11, SHISA4, SPRY2, DBX2, SPATA6, NIM1K, PCDHGA8, SEPTIN7, WSCD1, FOXG1, SCRG1, PCDHGC5, KLHDC8A, TUBB2B, CNN3, MEGF10, UBE2D4, FAM181A,
FGF1, PCDHGC3, CERS1, RFX4, SDC3, TUBB2A, PCDHGB7, SOX5, CHST10, PCDHGA1, S100B, DPYSL5, GAP43, PCDHGB5, DTX3, GDF1, RHOJ, POU3F2, GNA12, PCDHGB1, PCDHGA7, HEPN1, NES, SLC1A3, PCDHGA4,
C3orf70, HEPACAM, CST3, FAM187A, CLIP2, CHL1, PCDHGB2, KCNIP1, PCDHGA6, JAM2, GPR37, GNG7, TPST1, PCDHGB4, SLC35F1, GPR37L1, PCDHGB6, RGMA, CDK2AP1, PCDHGB3, PCDHGA12, PCDHGC4, PTN, DENND2A, DNAAF19,
CADM4, TUBA1A, TEX26, MT3, FEZ1, TSC22D4, GFAP, CNGA3, SLCO1C1, PON2, ITM2C, DTNA, GAL3ST4, BAALC, OLFM2, EPCIP, MAGED4B, INKA2, PLA2G5, ATP1B2, NR2E1, CORO2B, MLC1, PCDHGA5, PCDHGA10
